Mammarenavirus cupixiense: curated Gene Ontology annotations
Source: UniProt-GOA
Evidence codes: ISS sequence or structural similarity

RNA-templated viral transcription (biological process, GO:0039696)
- L (RNA-directed RNA polymerase L): involved in, ISS
- N (Nucleoprotein): involved in, ISS

negative stranded viral RNA replication (biological process, GO:0039689)
- L: involved in, ISS
- N: involved in, ISS
